EPHB1 (EPH receptor B1)
Homo sapiens, KEA3, PhosphoSitePlus 2021 library

Content: substrates from PhosphoSitePlus

Substrates (1):
GJB1
